Compound: cobicistat
Species: Homo sapiens
Database: DrugCentral

Targets (4):
- CYP3A4 (cytochrome P450 family 3 subfamily A member 4): inhibitor; mechanism of action; pKi 6.027; enzyme
- CYP3A43 (cytochrome P450 family 3 subfamily A member 43): inhibitor; mechanism of action; pKi 6.027; enzyme
- CYP3A5 (cytochrome P450 family 3 subfamily A member 5): inhibitor; mechanism of action; pKi 6.027; enzyme
- CYP3A7 (cytochrome P450 family 3 subfamily A member 7): inhibitor; mechanism of action; pKi 6.027; enzyme
